Gene set: sh2b3
Species: Homo sapiens
Database: Harmonizome dataset GeneRIF Biological Term Annotations
Description: SH2B adaptor protein 3. This gene encodes a member of the SH2B adaptor family of proteins, which are involved in a range of signaling activities by growth factor and cytokine receptors. The encoded protein is a key negative regulator of cytokine signaling and plays a critical role in hematopoiesis. Mutations in this gene have been associated with susceptibility to celiac disease type 13 and susceptibility to insulin-dependent diabetes mellitus. Alternatively spliced transcript variants encoding different isoforms have been found for this gene. [provided by RefSeq, Apr 2014] (NCBI Entrez Gene Database, 10019)
Set type: biological term
Association: gene-biological term associations from literature-supported statements describing functions of genes
Measurement: association by literature curation

Genes (3):
ATXN2, ERBB3, SH2B3
